GO term: telomerase holoenzyme complex assembly
Species: Gallus gallus
Database: Gene Ontology annotations
Description: The aggregation, arrangement and bonding together of a set of components to form a telomerase holoenzyme complex.
Identifier: GO:1905323
Synonyms: telomerase holoenzyme complex formation
Parent terms: is a protein-RNA complex assembly
Aspect: biological process
Evidence codes: IBA biological aspect of ancestor; IEA electronic annotation

Genes annotated directly (4):
- HSP90AB1 (heat shock protein 90 alpha family class B member 1): involved in, IEA
- NAF1 (nuclear assembly factor 1 ribonucleoprotein): involved in, IEA
- NVL (nuclear VCP-like): involved in, IEA
- PTGES3 (prostaglandin E synthase 3): involved in, IBA; IEA
